Pancreatic stellate cells
Homo sapiens, PanglaoDB

Organ: Pancreas
Germ layer: Endoderm

Canonical markers (19):
- COL1A1 (collagen type I alpha 1 chain)
- COL1A2 (collagen type I alpha 2 chain)
- COL3A1 (collagen type III alpha 1 chain)
- COL4A1 (collagen type IV alpha 1 chain)
- COL6A1 (collagen type VI alpha 1 chain)
- COL6A2 (collagen type VI alpha 2 chain)
- COL6A3 (collagen type VI alpha 3 chain)
- FN1 (fibronectin 1)
- INHBA (inhibin subunit beta A)
- MGP (matrix Gla protein)
- MMP11 (matrix metallopeptidase 11)
- PDGFRA (platelet derived growth factor receptor alpha)
- RGS5 (regulator of G protein signaling 5)
- SFRP2 (secreted frizzled related protein 2)
- SPARC (secreted protein acidic and cysteine rich)
- TGFB1 (transforming growth factor beta 1)
- THY1 (Thy-1 cell surface antigen)
- TIMP3 (TIMP metallopeptidase inhibitor 3)
- TNFAIP6 (TNF alpha induced protein 6)

Other markers (10):
- CCN2 (cellular communication network factor 2)
- COXFA4L2 (cytochrome c oxidase hypoxia associated subunit FA4L2)
- CYGB (cytoglobin)
- DYNLT1 (dynein light chain Tctex-type 1)
- GEM (GTP binding protein overexpressed in skeletal muscle)
- KRT10 (keratin 10)
- MMP14 (matrix metallopeptidase 14)
- PDGFRB (platelet derived growth factor receptor beta)
- SPON2 (spondin 2)
- TIMP1 (TIMP metallopeptidase inhibitor 1)
